# Intracranial Meningioma

Organism: Homo sapiens
Source: Enrichr library DisGeNET
Set type: genes associated with a disease
Resource: https://www.disgenet.org

Genes (21):
AKT1, ALAD, ARMC5, BAP1, CST3, CSTB, CTSL, GJA1, HES1, IGF2, MLH1, MLLT10, MMP2, MSH2, NDRG2, NF2, PGR, PTEN, SMO, TYMS, VIM
